regulation of RNA metabolic process
Escherichia coli K-12, Gene Ontology annotations

Any process that modulates the frequency, rate or extent of the chemical reactions and pathways involving RNA.

Identifier: GO:0051252
Synonyms: regulation of RNA metabolism
Parent terms: is a regulation of nucleobase-containing compound metabolic process; is a regulation of macromolecule metabolic process
Regulates: regulates RNA metabolic process
Child terms with annotated genes: regulation of RNA stability (11); negative regulation of RNA metabolic process (153); positive regulation of RNA metabolic process (118); regulation of ribonuclease activity (1); regulation of mRNA metabolic process (10); regulation of RNA biosynthetic process (381)
Aspect: biological process
Further genes annotated only to more specific terms: 390
Evidence codes: IEA electronic annotation; IMP mutant phenotype

Genes annotated directly (2):
- csrD (regulator of CsrB and CsrC decay): acts upstream of or within, IMP PMID:16980588
- rraA (ribonuclease E inhibitor protein A): involved in, IEA
